TG(14:0/22:4(7Z,10Z,13Z,16Z)/20:3n6)
Homo sapiens, Harmonizome dataset HMDB Metabolites of Enzymes

Link: http://www.hmdb.ca/metabolites/HMDB42709
Set type: metabolite
Association: protein-metabolite associations by manual literature curation
Measurement: association by literature curation

Genes (34):
PNPLA3, DGAT2, CPT1B, LIPE, CPT2, P4HB, DGAT1, LIPC, LIPF, CEL, LPL, MGLL, CD36, APOA4, PNPLA4, APOA5, PNLIPRP2, APOB, LIPG, CETP, LIPA, PNLIP, MOGAT2, CPT1A, MOGAT1,
SLC27A1, MOGAT3, APOC3, PLB1, APOA1, APOE, MTTP, PNLIPRP1, CES1
